# positive regulation of endothelial cell chemotaxis to fibroblast growth factor

Organism: Bos taurus
Source: Gene Ontology annotations
Aspect: biological process
Evidence codes: IEA electronic annotation

Any process that activates or increases the frequency, rate or extent of endothelial cell chemotaxis to fibroblast growth factor.

Genes annotated directly (3):
- FGF16 (fibroblast growth factor 16): involved in, IEA
- FGF18 (fibroblast growth factor 18): involved in, IEA
- FGF2 (fibroblast growth factor 2): involved in, IEA

Identifier: GO:2000546
Parent terms: is a positive regulation of cell chemotaxis to fibroblast growth factor; is a regulation of endothelial cell chemotaxis to fibroblast growth factor; is a positive regulation of endothelial cell chemotaxis
Regulates: positively regulates endothelial cell chemotaxis to fibroblast growth factor
